Boomerang dysplasia
Xenopus laevis, Alliance of Genome Resources disease annotations

An osteochondrodysplasia that is characterized by severe dwarfism, dislocated joints, club feet, distinctive facies and dysplastic tubular bones with boomerang-like bowing, has material basis in heterozygous mutation in the FLNB gene on chromosome 3p14.

Identifier: DOID:0050680
Synonyms: boomerang-like skeletal dysplasia; dwarfism with short, bowed, rigid limbs and characteristic facies; Piepkorn dysplasia
Parent terms: is a osteochondrodysplasia; is a Facies; is a Dwarfism
Evidence codes: IEA electronic annotation

Associated genes (1):
- flnb.L (filamin B L homeolog): implicated via orthology, IEA based on FLNB (Hsa)
